Disease: nephrotic syndrome type 19
Species: Saccharomyces cerevisiae S288C
Database: Alliance of Genome Resources disease annotations
Description: A familial nephrotic syndrome that has material basis in compound heterozygous mutation in the NUP160 gene on chromosome 11p11.
Identifier: DOID:0080394
Synonyms: NPHS19; NUP160-related condition
Parent terms: is a autosomal recessive disease; is a familial nephrotic syndrome
Evidence codes: IEA electronic annotation

Associated genes (1):
- NUP120 (Nup120p): implicated via orthology, IEA based on NUP160 (Hsa), Nup160 (Dme)
